Organism: Macaca mulatta
Source: Gene Ontology annotations
Aspect: biological process
Evidence codes: IEA electronic annotation

Genes annotated directly: involved in, IEA (14):
AKT3 RBL1 FBXO5 TERF2 SIRT6 WNT1 SIRT1 PLK2 FZR1 SLC6A6 TERT TBX2 ZKSCAN3 CDK6

GO term: negative regulation of cellular senescence
Any process that stops, prevents or reduces the frequency, rate or extent of cellular senescence.
Identifier: GO:2000773
Parent terms: is a negative regulation of cellular process; is a regulation of cellular senescence
Regulates: negatively regulates cellular senescence
